GABA-Transaminase Deficiency
Mus musculus, SMPDB, Enrichment Map gene sets

Identifier: SMP0000351
Note: members projected from human orthologs

Genes (9):
Abat, Aldh2, Aldh6a1, Aoc3, Cndp1, Dpyd, Dpys, Gad1, Upb1
